# mismatched DNA binding

Organism: Candidozyma auris
Source: Gene Ontology annotations
Aspect: molecular function
Evidence codes: IEA electronic annotation

Binding to a double-stranded DNA region containing one or more mismatches.

Genes annotated directly: enables, IEA (12):
B9J08_000094, B9J08_002030, B9J08_002647, B9J08_004425, B9J08_005310, B9J08_005357, CJI97_000099, CJI97_002221, CJI97_004488, CJI97_004661, CJI97_005394, CJI97_005440

Identifier: GO:0030983
Synonyms: mispair binding; mispaired DNA binding
Parent terms: is a double-stranded DNA binding
